Gene list: GOBP_ALLANTOIN_METABOLIC_PROCESS
Species: Mus musculus
Database: MSigDB 2026.2.Mm, GO biological process
Description: allantoin metabolic process
Exact source: GO:0000255

Members (6):
- Urad (ureidoimidazoline (2-oxo-4-hydroxy-4-carboxy-5) decarboxylase)
- Dnph1 (2'-deoxynucleoside 5'-phosphate N-hydrolase 1)
- Allc (allantoicase)
- Nt5c1a (5'-nucleotidase, cytosolic IA)
- Xdh (xanthine dehydrogenase)
- Nt5c2 (5'-nucleotidase, cytosolic II)
